Curated Gene Ontology annotations of one organism
Evidence codes: EXP inferred from experiment

5-hydroxyfuranocoumarin 5-O-methyltransferase activity (molecular function, GO:0030752)
- BMT (Bergaptol O-methyltransferase): enables, EXP PMID:18974989

Organism: Glehnia littoralis
